# musculoskeletal movement

Organism: Homo sapiens
Source: miEAA, miRPathDB GO Biological process mature

microRNAs (1):
- hsa-miR-5000-5p
